organelle (part 3 of 4)
Homo sapiens, Harmonizome dataset GO Cellular Component Annotations 2015

Organized structure of distinctive morphology and function. Includes the nucleus, mitochondria, plastids, vacuoles, vesicles, ribosomes and the cytoskeleton, and prokaryotic structures such as anammoxosomes and pirellulosomes. Excludes the plasma membrane. (Gene Ontology, GO_0043226)

Link: http://amigo.geneontology.org/amigo/term/GO:0043226
Set type: cellular component

Genes, continued:
WNT5A, FLACC1, DNAJC13, ANAPC7, F2R, MCM4, CLTA, ACTL6A, CFAP46, BEND6, ZNF772, ZNF486, STK39, RUMY1, GDPD2, IDO1, CAB39L, XPO7, CD276, SIX2, TOR1B, DDB1, USP34, RGS9, KCNS3,
MID2, FXYD3, WDTC1, CIMIP2C, EN1, PKNOX1, SNX7, TAF8, ZNF483, UPK2, SRSF2, HERC5, RGS4, MCFD2, PSMA4, DECR1, IFT54, LCAT, PPP3CC, KLHL2, MTHFD1, PPM1E, SMAD2, SSX3, SYK,
PAK3, ZNF174, KIF18B, APBB2, DDX51, ZNF333, MST1, RDH14, PPIE, LAMP1, TGOLN2, CITED1, TLX2, FAM20B, LARP4B, NDRG2, SAXO6, GCGR, UGT1A7, TKFC, PRAC2, KNSTRN, KRT6B, ZNF792, PTAFR,
IMP3, ELAPOR1, RPTOR, ZNF558, NOX4, RBM11, MINK1, ZNF425, PDE4C, ETV1, PPARD, PLA2G6, CNOT7, NMD3, OAZ3, BTBD1, MZT2B, CRTAP, LUZP4, TNKS2, PRICKLE4, NDUFA1, MUTYH, CATSPER1, ATF6B,
GLRX5, PADI4, ZNF736, TIGD1, SPR, RAB2A, ZNF697, KCNG3, INTS6, SLMAP, FERMT3, STX7, LITAF, CLIC5, PRRC2A, ACKR2, MTERF1, PRPF6, FBH1, BLVRB, PRSS8, CC2D2A, PPM1L, METTL22, SRSF7,
ZNF703, SNX8, ADORA3, TBL1X, CDK2, MYLIP, GAN, CCND1, SGCE, HSDL1, CTU1, TFAM, SKP1, FBXW8, COL4A2, ALS2, ACOX3, SYPL1, CIDEA, LAMTOR4, RAB39B, UTP11, JMY, SDCBP, ONECUT1,
SNAI3, ERCC4, ABCA9, CTSB, TTC19, SLC2A4RG, BDKRB2, ITGB1, ZNF708, DGUOK, RPL7L1, MYOF, SLC5A5, SYCP1, SP4, CPNE9, KIF2B, CWC15, DAPK2, ACTL7A, APBB1, STAU2, SNX9, UTS2R, FETUB,
MECR, TYR, HPSE, CBL, CNTN1, MYO7A, NABP1, SIN3B, GPX7, ENDOG, MRPL58, TRIM27, FLNA, NRIP2, BMP1, SARS1, KIFC3, ACP5, DNMT3B, LPP, DBX2, NEBL, PALS1, YTHDF2, MAP1LC3B2,
DDR2, XPNPEP1, RORC, BANF2, CNBP, RRAGC, EXD2, ZNF366, SLA2, DGAT2, ZNF385B, OMP, ARFGEF3, PPA2, PLD4, TMCO2, SCRN2, SRSF10, HMGCLL1, CTAG2, DMRTC2, ZNF132, URAD, ZNF627, OTC,
YPEL2, ZNF165, CAPN10, SHPRH, DAXX, PKLR, ROCK1, FUT5, VRK1, RMP64, ENOSF1, NHLRC1, SF3B5, CNTRL, TMOD1, FANCE, USP17L1, FYRD1, ARID4A, CCNB2, STON2, MPHOSPH9, PPP1R3D, CRAMP1, NFATC4,
MYL10, ARHGDIB, IFI30, TLK1, TUBB3, CPTP, COL8A1, MAP2K1, MT1F, EBAG9, PCP4, ALDH7A1, RBL2, SH3GL1, CLIC2, TUBGCP4, UBASH3A, RAB11FIP3, SNCAIP, RPL36, CREB3, TCF12, ACSS2, MYT1L, ARL4D,
MEX3A, FGD2, SPEF1, AP2B1, PEX11G, UVRAG, APH1A, ABHD14B, CTSD, ETHE1, ERO1B, DUSP3, TOLLIP, FASTKD4, RAD21, SUPT4H1, GCSH, GOLGA8J, MELTF, THEMIS, PRSS37, BAG6, ZNF300, BICD1, NDUFA8,
CRP, UGT2B17, SGCB, IFT22, CYP17A1, CA5A, ACTL6B, DHRS4, HSPA13, DAG1, ZGPAT, LHX2, BAD, MCM9, RAP1B, SRCAP, ILF3, LDHAL6A, ATP6V1G2, DPH1, NAAA, USP28, ANLN, RPS29, DIAPH2,
JUN, ANKRD49, CLEC14A, ZBTB46, USP48, RABEPK, GRM5, MDP1, ZNF471, PRTN3, SLC5A2, GRM1, FOXA1, INF2, JAZF1, PUF60, OXLD1, NR4A3, PANX1, RPL12, TRO, FPGS, MXRA8, UCKL1, ACTN1,
EVC2, ZNF354B, SETX, MPI, PDIA2, FTO, STMN4, VPS28, IGFBP2, BHLHE23, FAM209B, ADRB1, RBM23, GLO1, MIOX, MLLT1, XPR1, RBP4, MIF, NAPSA, CMTR2, ZNF695, RNF10, SLC11A2, CENPBD1P,
ATP5ME, SPECC1, INSM2, FCRLB, KPNA4, ADPGK, MANEA, TOR1AIP2, NEDD8, STAM2, KDM4A, LCK, RGS7, DHX8, MAFB, ZBTB8A, HNRNPA0, RAB3GAP1, TOMM20, TMEM150C, CDK11A, ING2, MUSTN1, YPEL1, ORMDL3,
SRPRA, PWWP3B, GPM6A, IRX4, TSEN34, LRRC41, NAE1, NMT1, KBTBD8, MKX, PSPC1, SEC63, SLC46A3, HNRNPU, R3HDM4, TMSB4X, MPHOSPH6, CCNJL, RNASEL, OPRL1, CD55, AHSA1, MAP1LC3A, RAET1G, RRP15,
CIAO2B, PGLYRP2, SPNS2, HPN, CAMK2A, VNN1, CDC42, TBX2, NKD2, FAT1, ANKRD30A, MBIP, SLC35B1, ROPN1B, ABCB11, TEC, SPAG1, RHOB, DLX1, SP1, COPB1, CD209, BPHL, TBCCD1, SEZ6,
HNRNPUL2, STX4, CST5, THBS4, CNOT6, GALNT7, SLF2, ZBTB47, IMPDH2, ZNF676, GRWD1, VAMP4, CDH13, CACNB1, TIMM9, NUSAP1, HMX3, PELO, POU2F1, AUH, HNRNPF, ABI1, MPIG6B, GRIA4, NUP35,
FSCN1, NR1D1, UNC13B, QPCTL, PGK1, GFER, DCUN1D4, PAK1IP1, CEP170, GNB5, TBX6, EMILIN1, SLC2A4, PSMD13, CCDC86, SOX18, CASQ2, SCRN1, WDR43, CTC1, IFT56, FGL2, ERMN, ACTRT3, PYM1,
POLR2C, APLP1, DCTN5, PPT1, CAMK4, NOP2, PSMD12, ZNF777, EDC3, MYOCD, CTLA4, PARN, TPRG1L, AKR1E2, ITGB3BP, ZSWIM7, ZNF740, PI3, MARS1, IRS1, PPP2CA, RPS14, CDC42EP3, LPCAT4, TESK2,
ZNF107, NLRC4, CTNS, LCN2, COA6, CHP1, CPB2, GNL1, PRSS56, NDUFB11, RFX6, C1orf174, CHAT, NUDCD2, CREG1, PGM2, PICALM, CCHCR1, ZNF429, VPS41, FCN2, TRIM55, CALML3, SYT2, PON1,
TIMM50, MSX2, HIRIP3, TSPAN15, PRICKLE1, OTUB1, CEBPG, GYS2, TFPI2, PML, CEP250, RUBCN, SEPTIN11, CD1E, H2AC7, HMX1, MAEL, RTN4RL2, ECI1, CBX7, ITSN2, CRTC1, ORC1, DNAAF5, LGALS3BP,
SYNDIG1L, STAG3, CHCHD10, ATP8B1, ZXDC, RPF1, FOXB2, HSD17B13, TMEM38B, TXN, EPS8L2, MINPP1, RAB34, ERP27, STT3B, AOPEP, MEOX2, STIP1, ANO1, ATF2, PRUNE1, KLK2, USP17L7, NOB1, CREBZF,
XPNPEP3, NHERF2, TMEM132A, BRWD3, CRKL, ATP2B3, PFKM, SDS, MRPL42, ANP32E, EQTN, LRIF1, APCS, ZNF705G, TTPA, PAX6, PELI1, ZBTB35, PDCD1LG2, DOCK1, NECTIN2, NSFL1C, ERGIC3, G3BP1, ZNF230,
EMG1, MTRF1L, SNX6, TNPO3, AKAP1, MSN, SRGN, SLC25A14, ZBTB6, DHRS2, TIMP1, SPA17, CSDE1, GRIN1, MYADM, TEKTL1, LIPA, GOLGA8R, FADS1, PDCD4, FZD4, ZSCAN31, DACH2, NTS, PGRMC1,
LOX, PATL1, SNRPE, PDS5A, CTBS, KICS2, ZHX1, RBM4B, RPN2, NFIC, LYN, USP15, DDN, FDPS, CFAP45, PRXL2A, ZNF211, HOXA6, SIAH1, SMO, LHX6, RPP38, TCF15, COX7A2, RFX8,
ZFP36L1, EPHB4, CASP7, MNS1, FGD3, EHHADH, CPT1A, CEP19, DDX1, VAV3, MCM6, CD81, ZNF610, PRDM10, GRIA1, OTP, HERC3, MTCL2, THOC3, UVSSA, STING1, ACOT2, HOXC4, LAMA5, PBX4,
NKX2-1, RAP1A, ZP1, CAPZA3, ERF, GMPPB, TSC22D4, EMC2, ACTBL2, POLI, SENP8, MIER2, TNNC1, TUT1, ADNP, RMDN1, CCND2, FGR, TMEM187, CYP51A1, ZNF224, FZD8, PCDH12, ZDHHC15, SAFB2,
MOGS, TP53, HUS1B, ZMYM5, DNMT1, GATC, WDR75, GABARAP, RBBP6, ARL1, HTATSF1, RAB5B, CYP11A1, CCNL2, CFB, NCAPG, SMC1A, YEATS4, MMRN2, GTF3C1, MSH3, FBXL3, ZNF585A, TRAPPC8, USP17L4,
MGMT, MYLK3, POLR2B, NUDT13, NDUFA12, CHD4, CCDC88A, LSM3, EWSR1, CHST2, POFUT3, SHOX2, TAF6, ATP2C1, YBX2, ZNF398, LOC102724334, TMEM250, ZNF652, FGFR4, ALDH8A1, HSD17B3, PTK6, MAP2, MAGEA11,
MARK4, PSMD8, DLX4, TRAF5, NDUFS4, PEX2, FLG, MT-CYB, SERPINA4, MARCKSL1, TSPYL6, NUP107, TOMM6, GSTO1, HPCAL1, ENTPD5, PITHD1, WDR4, FGD6, RAB14, OSR1, GPC6, SMAD9, CLPS, NAA16,
MRGPRF, BTD, HDGFL3, AFMID, CMC2, HSPA12A, SLC35G2, GCC1, ZNF700, GATA6, CRNN, LEPROT, STX19, TIMM13, ANKS6, TBC1D31, AGK, MRPL43, HPGD, BGLAP, ZNF510, FOXN3, RBFOX1, AFTPH, ALDOC,
TPM1, DBX1, ZNF440, SYT5, EPB41L3, ZNF586, SIX5, TIGD7, ERGIC1, QDPR, ZNF517, LRRK2, FAR1, ELOVL7, PDE2A, NSF, LIMK2, CD101, POLD3, UNC119, CDKL1, MLLT3, ABHD10, IFT52, REEP1,
MAN1B1, KLHL41, LRPPRC, TNFSF10, PROX1, PARP3, DRC4, ARHGEF12, PPARA, ZNF462, CUL3, NET1, UBE2G1, HNRNPDL, DGKH, CETN1, PSMA5, CBFA2T2, MTA1, NOSIP, MT-CO2, ATP5F1A, ATP6V1B1, ATF1, IFIH1,
NDUFA13, SFXN1, MRPS27, MAPRE2, PRDM9, AGT, ASPSCR1, CCP110, CDKN2D, DHFR2, SH3D19, FITM2, SMC5, FILIP1L, EIF3E, SFTPB, ATXN1, IL18BP, S100A12, ANKRD26, ZNF18, PPIA, RNF168, UQCR10, ZPBP2,
H2AC20, CDK6, ACTN4, CHMP6, TFF2, ZNF570, CHST10, EXOSC6, VAC14, RPL28, TP53BP2, VPS33B, DAPK1, FASTKD1, USF2, ALDH3A1, SMG1, ZNF16, ARCN1, GRB2, CAPN2, CDH11, XPO6, DARS1, B4GALT1,
PRSS41, TFB1M, NECAB3, RRBP1, GOLGA6D, TAT, METTL16, RUNX1, MAGI2, PPID, ZNF613, SSH2, MLX, FIG4, DES, ZDHHC4, GORAB, GATA5, EXOSC10, ARL8A, AK6, PIEZO1, SLCO4C1, ARF4, UGGT2,
CSPG4, ANKRD2, STK26, ZNF680, TFE3, TTLL11, LHX5, ACKR3, KRT76, NES, GANAB, ENTPD2, CMPK1, TXNDC9, TFAP2E, SDC1, TUSC2, TAF4B, SNRPB, DCAF6, PRDM13, AP1G1, NOLC1, ATP9B, H1-4,
ARF5, MUC21, BDH2, SLC35A3, GIMAP2, CYLC2, ZNF821, SRPK2, ROCK2, LIPF, MANBA, MLH1, NUP85, CTNNB1, DCAF12, YPEL3, SEC23A, CPPED1, JAKMIP2, AKAP6, RBFA, SPOUT1, LIAS, TMEM168, NUDT7,
S100A16, AVPR1A, SKIC3, CDC42EP1, GNAI1, GPAT2, REV3L, VPS52, ZNF33A, NDOR1, ZNF221, CDC50A, RNASEH2C, SGCG, IER3IP1, TMEM190, PAPOLB, DNAH14, PRSS12, BUB1B, KRT9, ZNF329, ESX1, NMT2, ZSCAN10,
WDR3, GLYATL1, MACROD1, RPS16, CRYL1, TRAF6, TASOR2, HEXIM1, MRO, SCGB1A1, TCP1, NBN, ZNF518A, ACTL8, BAG4, IFT88, KRT79, CLOCK, HOXD1, ISCU, NR0B2, BRAT1, ZNF124, PECAM1, LARGE1,
TMEM119, FLNB, NUMA1, NSMF, KIF6, MKNK2, USP10, POLR2K, PPP1R3B, TRPM4, ODF2L, HTR5A, CARHSP1, GBP6, ALAD, DIDO1, CREM, P2RX3, NAA38, AGTRAP, FMR1, ME1, ZNF773, GATM, TBCB,
TAX1BP3, IQCB1, ZNF559, FST, SCPEP1, ACSF2, H2BC5, ZFYVE21, RNF8, SMARCE1, SAMD11, KHDRBS1, ESF1, FRA10AC1, CCT2, KCNJ6, FLVCR1, IL17RD, CLDN8, ATE1, RBMXL2, SLC25A42, PBX1, ECSIT, GRIP1,
USP25, PCGF2, CYTH2, PMS1, PGLS, CELF4, CEBPD, GPAT3, PRG2, PLCB1, AP3B1, PRKACA, STYX, HSF2, CENPT, H2AC25, BNIP2, KCNG1, NOX1, TOB1, ATG9A, CDC20, PIK3C3, CDK4, FCF1,
ZKSCAN5, CRACR2A, ACYP2, CDIPT, MAP2K5, PARD6A, SLC34A2, UGGT1, ARF1, MAPK6, HLTF, NANOS3, CCDC106, TXNDC8, MALT1, LMCD1, ZNF519, RETREG1, DLGAP5, POLR3C, SP8, ACTA2, NQO2, CRELD2, PAXBP1,
GLG1, RCBTB1, TARDBP, ZNF385A, SHQ1, GUSB, SLC16A1, PRPF8, HOMEZ, EIF3G, PLBD2, ARAP1, GTF2E2, SGCD, CBX3, VIPAS39, ERBIN, RPUSD4, DPPA3, ARRB2, BABAM2, CENPW, ADAM8, ECHDC1, ZSCAN29,
MYO1A, ACSM2A, SORBS2, PATJ, ARL2BP, FCGR3B, TPR, ERG28, SETD6, DNPH1, RAB9A, CMTM8, CDC14B, DCLK3, GPRC5B, MED16, IRX6, ERCC2, WRN, TBC1D21, SMG7, SLC50A1, AGAP2, PADI6, ZNF347,
UQCRQ, GSTM2, MPHOSPH10, AKIRIN2, ZNF711, PCSK6, ACOT9, ZSCAN20, ARHGEF10, PTPRE, CRYGD, NTHL1, FBXL21P, FRMD7, SWAP70, ZNF79, FKBP3, RMDN3, RPA4, CHST6, NFKBIZ, MKS1, AKR1B1, TLR9, TBX22,
EDA, PPP4R2, CILP2, FBLN1, ITGA2B, ABHD6, FGF3, CIART, KRT28, ZNF410, BOK, ZNF578, CYP2W1, CPD, MASP2, IFT80, RINT1, RYR2, RB1, EPS15L1, CLTRN, SPTBN4, DAO, EXOSC8, CD27,
MDM2, PDZK1IP1, DGCR6L, ADSS2, CD14, LUC7L3, ZNF358, CRIM1, CDC6, COMP, DPRX, GAPVD1, SCX, BRD3, NUP214, ZNF629, CYP4A11, GFI1B, E2F5, C1orf116, DDX23, NARS1, DIS3L2, MAPK3, ACADS,
MRPL21, PHC1, NAT8B, LTBP4, ZBTB4, P2RX4, SNAPC5, LRRC10, RWDD3, ZNF501, ZNF778, SPIN2B, CYB5R3, LANCL1, PAX3, BCLAF3, RHBDD1, RBM20, SPAG5, NAXD, PRDX6, PCDH11X, GCA, CC2D1B, SYP,
HOOK2, RNPEP, SPMIP9, KANSL1, VPS4A, ETNPPL, MAP2K7, KRT86, BMAL1, HPD, HRK, PPP1R18, CA4, SUPT7L, CUTC, TAS2R43, LBX1, DDX20, SLC1A5, COMMD4, ATP6V1C1, LAP3, ARC, ORC2, AHSG,
LMO2, C2, PAN2, TMCO1, KPNA1, PTPRC, PBRM1, LYRM4, STARD4, MICU1, RPL4, DENND1C, MYO1F, PCSK1N, NEUROD1, ZNF175, FUT3, RAB9B, ID1, CEP112, TMEM126A, UXT, MDFIC, POT1, IFT43,
DHX37, DAZ1, NEK4, AP5Z1, IDH3G, VANGL2, BFSP1, KIF7, NDUFA9, KATNAL2, S100A13, E4F1, SGK2, ZFYVE19, MOV10, LONP1, PLA2G4F, LYZL4, ACACB, SAPCD2, ERMAP, CSRNP2, STK24, GCNT1, CYTIP,
CREB3L1, DNAH9, DMAP1, UGT2B15, BIRC6, SLC30A4, CEACAM5, ASCC3, TIGD3, GLB1L, SEPTIN2, F11, ACTR2, HOXA1, ULK1, BMP6, ZIM2, AIMP1, MAN2B2, SCAND1, PER1, NCOR1, ARG2, PRRC1, SRD5A3,
PSMB1, ZNF611, GJB2, ZNF548, SOX10, PHF1, DMTF1, MRPL13, MTIF3, NOSTRIN, NOP58, CDCA8, ST18, MMEL1, PHLDB2, TFG, AK2, PTP4A3, SSU72, KRT5, CREB1, USP49, ANKRD13A, DELE1, RPRD1B,
CROT, EXOC2, MBD6, LDHA, HPS4, RND1, ZDHHC21, CSNK1G3, KLF7, RBBP9, SGMS2, CEBPA, FOS, SENP2, MYO15A, RPL22L1, ABL1, PHGDH, ITGA4, NEIL3, TUBGCP6, RPL10L, PAX7, MCM2, FUZ,
AP3S2, KIF24, ZBTB37, PSMD10, AGO1, SUN1, SLC66A3, ECHS1, KL, IFIT3, INTS13, ZDHHC7, RBM38, UGT1A9, DIAPH1, PGC, DCP1A, ESRRB, KIF27, PTGR1, ATP2B2, TUBD1, KRT2, NFE2L2, DNAH11,
GNB2, LMO7, CHD5, RGS10, TNFRSF8, SERPINA7, KYNU, COASY, EPB41L4B, SRP14, NAA11, COX6C, SIAH3, RPA1, ACER2, PLK3, RPGRIP1L, JAKMIP3, MED6, SCML2, ACAT2, EPS8L1, SGPP2, CNP, TXK,
ZNF44, CENPI, UGT2B4, ADCY5, BTBD3, CFDP1, CASP8AP2, CRIPT, SPOP, PHACTR1, DNER, RPS5, DNAL4, FES, HAAO, NT5DC3, PRKAB1, INSR, UHMK1, ACADVL, GSC, PHLDA1, PRKDC, MRPS28, SLC30A8,
AXIN1, GLYATL2, USP17L5, GGACT, ZNF594, DENND4A, AP3S1, B3GNT2, MAMLD1, USP4, SETBP1, ARMC10, WDR11, NAP1L2, BASP1, TCEAL3, HTR4, NLK, TPST2, HDDC2, CD164, CHST14, CALML6, NKX6-1, SHANK2,
FOXN1, PTPRN2, SEC61A1, RAB33B, RGS17, RP9, ELFN1, KLF15, FIBIN, TSLIG1, POC5, PLPP3, PUS1, DRC1, ATF4, KMT2C, ZNF71, C2CD2, PSAP, ELF5, MRPS2, TIMMDC1, ZNF492, ZNF345, XAB2,
TARS1, LRRCC1, DDIAS, DESI1, SERPINB1, GLDC, TFRC, SNCG, TUBG1, RPS4Y1, MYO1B, KEAP1, STK4, TGIF2LX, ZNF286B, KAT6B, TFAP2C, ATP11C, HAUS8, NFE2L3, GSC2, NKRF, HACD3, B9D2, ANKRD54,
TMEM53, AKAP7, GSS, RPLP2, APOA2, SPMAP2, SOD3, ACSM2B, PRDX4, MYH15, H4C7, PFN1, BHLHE40, NDUFAF2, EMX1, ATOH1, SRC, CDH2, USP17L10, SNAI2, TMED3, CASK, PVR, FBLN7, DNA2,
TUSC3, CLEC3B, SEC22B, COQ9, NUDT1, UGT1A4, SLC25A20, SARDH, ATAD5, ORM1, PDXK, FKBP9, FBXL7, POU3F4, LRAT, KAT8, GTF3A, ZNF256, ARSA, FOXK1, EGLN2, PDK3, APOE, HSD17B10, TRIM47,
GGNBP2, NUDT6, PPP1CB, CLTC, RETN, GEMIN4, ABCA10, RMI2, TMEM198, TREM2, TPM3, G2E3, SOCS7, SRRM1, LIG1, SLC30A5, PDE6D, ZNF235, ACSBG1, PCDH15, ZDHHC2, RPGRIP1, SMARCAL1, APPL2, ZNF280A,
TBX21, TNFAIP3, MCM3, ZNF397, METTL17, ZMIZ2, SFRP1, PSMA7, DAB2IP, AFG1L, STK38L, KATNBL1, TMEM138, CDX2, CYTH1, PAK5, POLR1A, STOML3, MTCP1, GALNT2, CIDEB, FOXE1, NAMPT, GRM4, SGCA,
RHOXF1, RAB26, TMEM127, BLOC1S5, MIF4GD, HYLS1, GNAZ, PKD1L1, CTSC, ZBTB20, DNM1, LPIN2, FAM20A, PRM2, RINL, SAP30L, HEATR1, RNASET2, GNAS, APOC2, CD34, DVL2, ZC3H7A, ALKBH8, HACD4,
BMERB1, CDK16, MRPS30, ACACA, H2BC3, SPACA3, C1orf210, NCOA2, DNAJC3, IL24, CCDC92, PIK3IP1, MYO3B, ELMO3, DHX32, TOP3B, DDX42, A3GALT2, ANK1, UFD1, FLOT2, ETF1, DMRT3, SMOX, ESR1,
ZIK1, TWIST2, PDHB, ZNF691, PTGES2, CYFIP1, NCAPH, ZNF638, USP33, CACTIN, CNOT11, ZNF532, THOC7, DYRK1A, MGST2, CYB5R5, KIF18A, UNC93B1, NTSR1, KCTD1, WT1, UBIAD1, WWP2, FAM234A, SLU7,
ATP6V1C2, RGMB, BCR, CCS, PKMYT1, PSMC6, HSPA4, IL18, ZNF763, ABCG2, HECTD1, ATP5IF1, RBBP4, RPS8, PXT1, PITPNB, THSD7A, SUCLG2, RPS25, PRDX2, BCLAF1, RBM10, WASL, LIG3, SERPINA10,
MAPK8, STIM1, TAF3, ZNF526, GTPBP8, BPIFB1, FLI1, MAPK9, PTER, ZBTB2, ZNF24, PMEL, ZNF493, IRF2BP1, CCT6A, IKZF1, UPK1B, GGTLC2, FCRL4, MRPL50, ZNF780A, TAPBP, RAX2, SLC12A2, ZNF37A,
NOS2, LYNX1, GLTP, USO1, RBM45, ZNF490, ZNF395, UBR4, KLK7, PCOLCE2, CLIC1, ACYP1, FOXD4L4, ZNF263, ZFYVE16, RSL24D1, SCML1, NHERF1, ING5, RFX7, ACOX1, SPC25, TAF5L, WEE1, CYP1B1,
ZNF420, SPPL2A, ZNF485, CLPX, YY1AP1, MAPK7, MYOG, ZNF791, FLNC, TUBGCP5, ATP5MF, ALKBH5, ARL6IP4, NUP43, INCENP, DOCK2, TWF2, SLC2A14, KLK12, FEN1, ACTR1A, OTUD7A, RUSC1, SLC39A5, PSMF1,
MTARC1, AQP11, CHPT1, GET1, PLSCR1, PSMD11, PIK3CG, APLP2, THAP7, HIF1A, LIMA1, CPZ, SEPTIN7, PRPS2, WASHC5, CHFR, TFDP3, BAP1, CST4, ABRA, DNHD1, HCCS, TUBB2A, GLIS2, POGK,
TSPAN3, EXO1, RAB39A, MPDZ, RHBDD2, TPO, RNF19A, EPB41L4A, FOXP1, THEMIS2, CCNJ, WASF1, RLF, KNL1, TIPIN, DYRK2, MTM1, PEX1, ACSBG2, MICAL3, MECP2, PHIP, TNPO1, GRB14, VMA22,
CASP9, ZNF599, MTHFD2, LIPT2, LCOR, CCNDBP1, YEATS2, DUSP16, ZNF516, OVOL3, XRN1, CDV3, JARID2, SH3GLB1, PARG, MAST1, NDRG1, RAC1, HSD11B2, ZNF33B, ZFP82, ZNF189, CA1, COIL, USP8,
FERD3L, SAA2, SPP1, TEX35, ZP2, SP3, SUMO3, GAMT, RBMX, CYP11B2, BMS1, SPATA33, NIN, GPC1, PSMB4, FKBP15, TPD52, VHL, ABRAXAS1, MAPK14, ZNF419, PLOD1, ZNF134, ZNF311, HOXD13,
SORL1, AMN, IRAK2, TXN2, PNRC1, TXNDC17, BSN, ZC3H8, PIMREG, ELAC2, TSPY4, TRIM22, PEX12, RAB15, INPP4B, SASH3, LETM1, NIBAN1, CRBN, TAFA1, SCLT1, BACE2, KRT73, ZNF716, EEF1D,
ARHGAP21, SNRPB2, HOXC9, CDKL3, ZNF222, PTTG1, ZNF732, VAMP1, NPM1, PLS1, CACYBP, MAD1L1, MARF1, ATP1B3, TRIT1, CYP2D6, USP1, GALM, GPX4, LTA4H, FKTN, ATP5MK, TMEM50B, ABHD14A, EXOSC1,
ARGFX, BMF, CNTLN, DNASE1L2, MTDH, PROCR, SIX6, CD274, NCKAP1L, CORO1C, LGALS9, IFI35, GCK, EARS2, RHOXF2B, ECH1, SCNN1A, RIN3, DGLUCY, BRD7, PHYHIPL, PDCD2, DCDC2, HYAL3, MIB2,
YRDC, GATA4, MYOM2, SLC2A8, IRF2BP2, NR2F2, AK3, PPP3CA, NUBP1, ADRA2C, DNAJC7, NUCKS1, OAS1, TERT, TIAL1, ATP2A2, OR11L1, CSF1, GPHN, LAMP2, TERF1, STK38, JAK3, TPX2, TDRD6,
TOPORS, KLF1, CEP20, UBD, TMSB4Y, PON2, TNPO2, ACE, RARRES1, BCL2, MYNN, GALNS, TADA3, TREX2, SETDB2, NDUFA11, ANO2, PDCD6, MLLT6, UBE2D3, HTRA1, TSSK3, FGFR1, NXF3, UFC1,
TFAP2A, TRIM39, ATP5MC1, DOC2B, MS4A2, GLRX3, SLC39A6, LOC81691, KMO, CDC27, GTF2IRD1, HEBP1, DOCK10, C10orf90, RPS4Y2, TDRD5, MSGN1, SDAD1, NDUFAF4, ADH6, S100PBP, USP6, EEF2, TPP2, STRA8,
VPS45, SOX30, SAP30BP, MYO18A, ERV3-1, DPP9, FAM110B, KLHDC10, NUP62, ANAPC5, PECR, CDKL5, THRB, TPBG, ZNF202, SLC9C1, S100A3, FBXO11, RRP36, MALL, SPP2, ZNF385D, HMBOX1, ZNF808, ZMYM6,
MYO5C, USP7, FOXB1, BPIFB2, CEACAM8, ASPA, RSF1, RRAGB, HECTD3, MED7, MED17, CORO2A, DENND4B, FASTKD3, CPNE7, BTN3A3, ARSF, ZNF671, IFRD2, ZBTB33, ENTR1, SOX21, GLUL, KCNIP4, ZNF426,
H2AC14, ZFP90, SLC25A11, CHIT1, ATXN2, SLC25A22, KMT5A, BLTP1, ODF1, PIK3R4, CCDC90B, PRF1, POU3F2, OGFOD3, GNPTAB, SPACA4, JPT1, ECE1, SSH1, SERPINI1, SRCIN1, STX5, IDUA, PGAM4, GHDC,
DNMT3L, SLC24A5, ZNF692, DNAH12, DYNC2I1, OPRM1, TXNRD2, NFIL3, GRPEL1, ZNF133, POC1A, PUS3, CDH15, LSM1, MRGBP, SPINK5, PKD1, RGS13, DOT1L, FOSL2, GMEB1, HTT, CHMP1B, TP53RK, MYLK,
ADAM17, LMAN2L, MREG, WDR1, GCNT3, INO80E, TATDN3, MB, SLC25A25, LDOC1, RXRA, NDUFA3, POTEE, LYRM2, USP37, ATP2A3, CBX5, NEUROG2, BAAT, AKAP9, DSG2, PLK5, ARID4B, SIT1, ATOH7,
ENTPD1, EIF6, TKT, TFEB, FAM53A, SDK1, GTPBP2, BCCIP, KARS1, MAMDC2, CMC1, ETV2, TOM1L2, PNPLA6, YY1, LMAN1, SH3RF1, MCL1, TIMP2, E2F3, MXD1, IL15, CYP3A4, CUX1, ZBP1,
NHLRC3, PEG10, FGA, ARR3, RPL19, NCCRP1, CIRSR, MGST1, RABGAP1, GNA13, HSPB7, COA8, ST13, VIL1, TNFSF13, GALNT1, GGT1, NUTM1, ADAM10, SMARCD2, NAPRT, MPV17L, LYPLA2, KRT16, C9orf72,
MIER3, ARID3A, PSME4, RIPOR1, IFT81, ZFHX4, SPTLC2, CDKN1A, CEP295, ALX1, TTC38, TMEM9, ERI1, PUSL1, GGA2, ATP5PD, DMRTA1, VPS26B, TBX3, ZNF862, SLPI, ZNF761, ID4, ZNF667, KANK1,
SPC24, PURA, ZNF829, ZMYM3, PRDM1, PPM1D, MICAL2, BIRC7, KMT2E, BRD2, NID2, FAN1, NUBPL, EMX2, ZSCAN1, P3H1, USH2A, PAX5, PAXX, NSG1, RPL18, ITIH2, CGRRF1, ITIH1, SPART,
USP40, ART3, ZNF367, PTK2B, NBEA, CHCHD6, ZNF684, GNG7, MT1M, PRR13, NME3, ARHGAP44, SLC9A6, HSPA8, TRAIP, ARL4A, PRPF4, EIF2S2, HNRNPA1, TRAPPC5, IL4I1, COPE, H1-10, MRTFB, DBT,
TARBP1, CAV2, DMBX1, RPS6KB1, C3, PPP2R5A, PAK4, PRELP, SLC25A1, RARG, CLP1, ARID5A, COMMD3, LMLN, PGAM2, GLIPR2, UNC13D, APOBEC3G, GUCA2A, ARL2, NFKBID, KIF20B, SUPT20H, SZT2, POFUT4,
MMP3, CTDP1, HAUS5, BYSL, KLF11, TMEM8B, ARHGAP35, AIF1L, NARF, ESS2, DPY30, NASP, WWOX, BOLA1, TTBK1, ZNF207, MRPS10, SESN1, CITED2, HRAS, MRPL1, MYL1, NPNT, NFKBIL1, EXOSC4,
MED4, SCNN1B, TNP1, GK, SCN8A, OAS2, L3MBTL4, SLC2A1, CFAP91, RAD51B, CHMP2A, PIDD1, ULBP1, ZNF554, IFI16, NOS3, MSRA, EYA1, TP53TG5, CRAT, CAPZA1, ACSM1, PSME3, TBCEL, NPHS1,
PPIL4, LPCAT1, STK35, MRPL4, DNAI1, GRB7, CYCS, PLOD3, NIT2, STK10, TCTN3, DYRK1B, POLN, TYSND1, RIGI, FOXD4L3, NECTIN4, RPS13, HEY1, NECTIN1, TDRKH, PSMD14, PDLIM2, EGR3, PRAC1,
PASD1, FRG2B, MAP10, CCDC93, SLC26A4, OPALIN, SPATA24, AEBP1, OGDH, NDUFS1, ZNF623, RAB8A, MTFR1, UBE3A, SERPINA1, PRKCB, TMEM98, NCOA6, SYNE3, THNSL1, NEUROD2, TLX3, SH3BGRL2, HNF1B, THY1,
ANXA6, SLC30A6, UBB, ATP6V0D1, MED19, RPS27, CTNNAL1, FBXO32, LLGL1, RNF14, GLYR1, PIN4, NEXN, ZNF781, CORO2B, RASSF9, TXNL1, BUB3, ZNF714, ZNF746, WASHC2A, HR, TBL3, HSPB9, AUNIP
